Disease: hypomyelination neuropathy-arthrogryposis syndrome
Species: Homo sapiens
Database: GenCC gene-disease validity submissions
Identifier: MONDO:0017049

Genes (3):
- ADCY6 (adenylate cyclase 6): supportive (autosomal recessive, Orphanet) PMID:24319099
- CNTNAP1 (contactin associated protein 1): supportive (autosomal recessive, Orphanet) PMID:24319099
- LGI4 (leucine rich repeat LGI family member 4): supportive (autosomal recessive, Orphanet) PMID:28318499
